# GO0006924 activation induced cell death of t cells

Organism: Homo sapiens
Source: miEAA, miRWalk GO mature

microRNAs (26):
- hsa-miR-106a-5p
- hsa-miR-125b-5p
- hsa-miR-141-3p
- hsa-miR-143-3p
- hsa-miR-146a-5p
- hsa-miR-149-3p
- hsa-miR-149-5p
- hsa-miR-185-5p
- hsa-miR-193b-3p
- hsa-miR-21-5p
- hsa-miR-26b-5p
- hsa-miR-302a-3p
- hsa-miR-302b-3p
- hsa-miR-302c-3p
- hsa-miR-302d-3p
- hsa-miR-328-3p
- hsa-miR-335-5p
- hsa-miR-340-5p
- hsa-miR-375-3p
- hsa-miR-451a
- hsa-miR-484
- hsa-miR-504-5p
- hsa-miR-550a-3p
- hsa-miR-92a-3p
- hsa-miR-98-5p
- hsa-miR-99a-5p
